Structure: CEMVL
Species: Caenorhabditis elegans
Database: WormBase anatomy annotations
Description: Male specific cephalic neurons (programmed cell death in hermaphrodite embryo) open to outside, possible function in male chemotaxis toward hermaphrodite.
Identifier: WBbt:0004941
Parent terms: is a independent continuant; is a CEM; is a embryonic cell

Genes expressed here (33):
- enpp-1 (Ectonucleotide pyrophosphatase/phosphodiesterase C27A7.1;NUC domain-containing protein): WBPaper00062669
- unc-17 (Vesicular acetylcholine transporter unc-17): WBPaper00049020; WBPaper00055982
- trf-1 (TNF Receptor Associated Factor (TRAF) homolog): WBPaper00055648
- atp-2 (ATP synthase subunit beta, mitochondrial): WBPaper00024944
- daf-19 (RFX-like transcription factor daf-19): WBPaper00037652
- srw-97 (G-protein coupled receptors family 1 profile domain-containing protein): WBPaper00065100
- nphp-4 (uncharacterized protein): WBPaper00025076 | uncertain, WBPaper00025119
- pkd-2 (Polycystin-2): WBPaper00003680; WBPaper00004854; WBPaper00005642; 5 more
- unc-86 (Transcription factor unc-86): WBPaper00049020
- osm-9 (Ion transport domain-containing protein): WBPaper00031243
- daf-37 (G-protein coupled receptor daf-37): WBPaper00041157
- klp-6 (Kinesin-like protein): WBPaper00025021
- tbb-4 (Tubulin beta-4 chain): WBPaper00036195
- osm-6 (Intraflagellar transport protein 52 C-terminal domain-containing protein): WBPaper00002980
- cil-7 (CILiary localization): WBPaper00046900
- F49C5.12 (uncharacterized protein): WBPaper00055648
- ttll-11 (Tubulin polyglutamylase ttll-11): WBPaper00053343
- cwp-5 (Coexpressed With Polycystins): WBPaper00036024
- lov-1 (Location of vulva defective 1): WBPaper00003680; WBPaper00005642; WBPaper00024944
- nphp-1 (Nephrocystin-1-like protein): WBPaper00025076 | uncertain, WBPaper00025119
- tba-6 (Tubulin alpha chain): WBPaper00036195
- nphp-2 (ANK_REP_REGION domain-containing protein): WBPaper00040842
- srg-5 (Serpentine receptor class gamma-5): WBPaper00053510
- osm-3 (Osmotic avoidance abnormal protein 3): WBPaper00040278
- mcm-3 (DNA replication licensing factor MCM3): WBPaper00062669
- ceh-30 (Homeobox protein ceh-30): WBPaper00031298; WBPaper00031299; WBPaper00035931
- gpa-15 (Guanine nucleotide-binding protein alpha-15 subunit): uncertain, WBPaper00003465
- ccpp-1 (Cytosolic carboxypeptidase 1): WBPaper00040278
- cho-1 (High-affinity choline transporter 1): WBPaper00049020
- ida-1 (Receptor-type tyrosine-protein phosphatase-like ida-1): WBPaper00004433
- sid-2 (Systemic RNA interference defective protein 2): WBPaper00062669
- flp-19 (WANQVRF-amide): WBPaper00024197
- stam-1 (Signal transducing adapter molecule 1): WBPaper00030801
